Organism: Saccharomyces cerevisiae S288C
Source: Gene Ontology annotations
Aspect: molecular function
Evidence codes: IBA biological aspect of ancestor; IDA direct assay; IEA electronic annotation; ISS sequence or structural similarity

Genes annotated directly (2):
- POR1 (porin POR1): enables, IDA PMID:9593723; IEA; IBA
- POR2 (putative porin POR2): enables, IEA; IBA; ISS PMID:9315631

Further genes annotated to more specific terms (1):
- GEF1 (Gef1p)

GO term: voltage-gated monoatomic anion channel activity
Enables the transmembrane transfer of an anion by a voltage-gated channel. An anion is a negatively charged ion. A voltage-gated channel is a channel whose open state is dependent on the voltage across the membrane in which it is embedded.
Identifier: GO:0008308
Parent terms: is a voltage-gated monoatomic ion channel activity; is a monoatomic anion channel activity
Child terms with annotated genes: voltage-gated chloride channel activity (1)
